Compound: ESZOPICLONE
Species: Homo sapiens
Database: Probes & Drugs

Targets (17):
- GABRB1 (gamma-aminobutyric acid type A receptor subunit beta1): positive allosteric modulator; drug target
- GABRA5 (gamma-aminobutyric acid type A receptor subunit alpha5): positive allosteric modulator; drug target
- GABRA3 (gamma-aminobutyric acid type A receptor subunit alpha3): cellular pActivity 6.79
- GABRG3 (gamma-aminobutyric acid type A receptor subunit gamma3): positive allosteric modulator; drug target
- GABRB2 (gamma-aminobutyric acid type A receptor subunit beta2): cellular pActivity 6.94
- GABRA4 (gamma-aminobutyric acid type A receptor subunit alpha4): cellular pActivity 6.99
- GABRA6 (gamma-aminobutyric acid type A receptor subunit alpha6): positive allosteric modulator; drug target
- GABRQ (gamma-aminobutyric acid type A receptor subunit theta): positive allosteric modulator; drug target
- GABRB3 (gamma-aminobutyric acid type A receptor subunit beta3): positive allosteric modulator; drug target
- GABRA1 (gamma-aminobutyric acid type A receptor subunit alpha1): positive allosteric modulator; drug target
- GABRG2 (gamma-aminobutyric acid type A receptor subunit gamma2): cellular pActivity 6.94
- GABRP (gamma-aminobutyric acid type A receptor subunit pi): positive allosteric modulator; drug target
- GABRA2 (gamma-aminobutyric acid type A receptor subunit alpha2): cellular pActivity 6.94
- TSPO (translocator protein): agonist
- GABRE (gamma-aminobutyric acid type A receptor subunit epsilon): positive allosteric modulator; drug target
- GABRD (gamma-aminobutyric acid type A receptor subunit delta): positive allosteric modulator; drug target
- GABRG1 (gamma-aminobutyric acid type A receptor subunit gamma1): positive allosteric modulator; drug target
